# Lidocaine (Local Anaesthetic) Metabolism Pathway

Organism: Rattus norvegicus
Source: SMPDB, Enrichment Map gene sets
Note: members projected from human orthologs

Genes (3):
- Cyp1a2 (cytochrome P450, family 1, subfamily a, polypeptide 2)
- Scn10a (sodium voltage-gated channel alpha subunit 10)
- Scn1b (sodium voltage-gated channel beta subunit 1)

Identifier: SMP0000620
